Organism: Homo sapiens
Source: Harmonizome dataset DISEASES Text-mining Gene-Disease Association Evidence Scores
Set type: disease
Association: gene-disease associations from automated text-mining of biomedical literature
Measurement: association by text-mining

Genes (8):
- MUC7 (mucin 7, secreted)
- MUC2 (mucin 2, oligomeric mucus/gel-forming)
- MUC4 (mucin 4, cell surface associated)
- MUC6 (mucin 6, oligomeric mucus/gel-forming (gene/pseudogene))
- DCXR (dicarbonyl and L-xylulose reductase)
- MUC5B (mucin 5B, oligomeric mucus/gel-forming)
- CRP (C-reactive protein)
- MUC1 (mucin 1, cell surface associated)

Set: ethmoid sinusitis
A sinusitis which involves infection of ethmoid sinuses that causes pain or pressure behind and between the eyes, tearing, and headache over the forehead. (Human Disease Ontology, DOID_9507)
